Hot TALE Mut-2 iModulon
Escherichia coli K-12 MG1655, iModulonDB, dataset precise815

Category: Unknown
Method: independent component analysis of an RNA expression compendium
Expression variance explained: 0.09%

Member genes:
- mmuP (b0260): S-methyl-L-methionine transporter [Amino acid transport and metabolism]
- mmuM (b0261): homocysteine S-methyltransferase [Amino acid transport and metabolism]
- bhsA (b1112): DUF1471 domain-containing multiple stress resistance outer membrane protein BhsA [Cell wall/membrane/envelope biogenesis]
- pdeR (b1285): cyclic di-GMP phosphodiesterase PdeR [Signal transduction mechanisms]
- ydiY (b1722): acid-inducible putative outer membrane protein YdiY [Cell wall/membrane/envelope biogenesis]
- yfcF (b2301): glutathione S-transferase YfcF [Post-translational modification, protein turnover,and chaperones]
- yfjF (b2618): putative component of the Rsx system [Function unknown]
- ratA (b2619): ribosome association toxin RatA [Lipid transport and metabolism]
- metK (b2942): methionine adenosyltransferase [Coenzyme transport and metabolism]
- cpxP (b4484): periplasmic protein CpxP [Cell motility]
- metB (b3939): O-succinylhomoserine(thiol)-lyase/O-succinylhomoserine lyase [Amino acid transport and metabolism]
- metL (b3940): fused aspartate kinase/homoserine dehydrogenase 2 [Amino acid transport and metabolism]
- yjaA (b4011): stress response protein [Function unknown]
- frdD (b4151): fumarate reductase membrane protein FrdD [Energy production and conversion]
- frdC (b4152): fumarate reductase membrane protein FrdC [Energy production and conversion]
- frdB (b4153): fumarate reductase iron-sulfur protein [Energy production and conversion]
- frdA (b4154): fumarate reductase flavoprotein subunit [Energy production and conversion]
- fecR (b4292): regulator for fec operon, periplasmic [Inorganic ion transport and metabolism]
